Organism: Homo sapiens
Source: miEAA, miRPathDB GO Biological process mature

microRNAs (4):
hsa-miR-130a-3p hsa-miR-301b-3p hsa-miR-429 hsa-miR-4295

microRNA set: ATP hydrolysis coupled proton transport
